Organism: Homo sapiens
Source: Harmonizome dataset HuGE Navigator Gene-Phenotype Associations
Set type: phenotype
Association: gene-phenotype associations by automated GWAS curation
Measurement: genetic association by text-mining

Genes (51):
- ACE (angiotensin I converting enzyme)
- ADRA2C (adrenoceptor alpha 2C)
- ADRB1 (adrenoceptor beta 1)
- ADRB2 (adrenoceptor beta 2)
- AGT (angiotensinogen)
- AGTR1 (angiotensin II receptor type 1)
- AKAP10 (A-kinase anchoring protein 10)
- AKAP9 (A-kinase anchoring protein 9)
- ANK2 (ankyrin 2)
- ATP1B1 (ATPase Na+/K+ transporting subunit beta 1)
- CACNA1C (calcium voltage-gated channel subunit alpha1 C)
- CAV3 (caveolin 3)
- CERKL (CERK like autophagy regulator)
- CYP1A2 (cytochrome P450 family 1 subfamily A member 2)
- CYP2B6 (cytochrome P450 family 2 subfamily B member 6)
- CYP2C9 (cytochrome P450 family 2 subfamily C member 9)
- CYP2D6 (cytochrome P450 family 2 subfamily D member 6 (gene/pseudogene))
- CYP3A4 (cytochrome P450 family 3 subfamily A member 4)
- KCND2 (potassium voltage-gated channel subfamily D member 2)
- KCND3 (potassium voltage-gated channel subfamily D member 3)
- KCNE1 (potassium voltage-gated channel subfamily E regulatory subunit 1)
- KCNE2 (potassium voltage-gated channel subfamily E regulatory subunit 2)
- KCNE3 (potassium voltage-gated channel subfamily E regulatory subunit 3)
- KCNE5 (potassium voltage-gated channel subfamily E regulatory subunit 5)
- KCNH1 (potassium voltage-gated channel subfamily H member 1)
- KCNH2 (potassium voltage-gated channel subfamily H member 2)
- KCNJ2 (potassium inwardly rectifying channel subfamily J member 2)
- KCNJ5 (potassium inwardly rectifying channel subfamily J member 5)
- KCNQ1 (potassium voltage-gated channel subfamily Q member 1)
- KCNQ1OT1 (KCNQ1 opposite strand/antisense transcript 1)
- LOXL2 (lysyl oxidase like 2)
- MINK1 (misshapen like kinase 1)
- MMP9 (matrix metallopeptidase 9)
- MT-ND1 (mitochondrially encoded NADH dehydrogenase 1)
- NOS1AP (nitric oxide synthase 1 adaptor protein)
- NUBPL (NUBP iron-sulfur cluster assembly factor, mitochondrial)
- PLN (phospholamban)
- RNF207 (ring finger protein 207)
- RYR2 (ryanodine receptor 2)
- SCN1B (sodium voltage-gated channel beta subunit 1)
- SCN2B (sodium voltage-gated channel beta subunit 2)
- SCN3B (sodium voltage-gated channel beta subunit 3)
- SCN4B (sodium voltage-gated channel beta subunit 4)
- SCN5A (sodium voltage-gated channel alpha subunit 5)
- SDHAF3 (succinate dehydrogenase complex assembly factor 3)
- SLC22A23 (solute carrier family 22 member 23)
- SLCO3A1 (solute carrier organic anion transporter family member 3A1)
- SLN (sarcolipin)
- SNTA1 (syntrophin alpha 1)
- STK11 (serine/threonine kinase 11)
- TIMP2 (TIMP metallopeptidase inhibitor 2)

Set: Long QT Syndrome
An autosomal genetic disease that is characterized by delayed repolarization of the heart following a heartbeat increases the risk of episodes of torsade de pointes (TDP, a form of irregular heartbeat that originates from the ventricles). (Human Disease Ontology, DOID_2843)
